# mRNA regulatory element binding translation repressor activity

Organism: Sus scrofa
Source: Gene Ontology annotations
Aspect: molecular function
Evidence codes: IBA biological aspect of ancestor; IEA electronic annotation

Antagonizes the ribosome-mediated translation of mRNA into a polypeptide via direct binding (through a selective and non-covalent interaction) to nucleic acid.

Genes annotated directly: enables, IBA (5):
GIGYF2, CPEB2, CPEB3, ZFP36L1, CPEB4

Genes annotated directly: enables, IEA (4):
- PAIP2 (poly(A) binding protein interacting protein 2)
- PAIP2B (poly(A) binding protein interacting protein 2B)
- PURA (purine rich element binding protein A)
- TYMS (thymidylate synthetase)

Identifier: GO:0000900
Synonyms: translation repressor activity, mRNA regulatory element binding
Parent terms: is a translation repressor activity
